microRNA set: Dennd4b
Species: Mus musculus
Database: miEAA, miRTarBase mature

microRNAs (13):
mmu-miR-489-3p, mmu-miR-466q, mmu-miR-329-3p, mmu-miR-1983, mmu-miR-362-5p, mmu-miR-669c-3p, mmu-miR-669f-3p, mmu-miR-669b-3p, mmu-miR-6920-5p, mmu-miR-467f, mmu-miR-6955-3p, mmu-miR-362-3p, mmu-miR-466f-3p
